peptidyl-proline hydroxylation
Gallus gallus, Gene Ontology annotations

The hydroxylation of peptidyl-proline to form peptidyl-hydroxyproline.

Identifier: GO:0019511
Parent terms: is a protein hydroxylation; is a peptidyl-proline modification
Aspect: biological process
Evidence codes: ISS sequence or structural similarity

Genes annotated directly (1):
- P3H2 (prolyl 3-hydroxylase 2): involved in, ISS; ISS PMID:21757687
